Gene set: trpc4
Organism: Homo sapiens
Source: Harmonizome dataset GeneRIF Biological Term Annotations
Set type: biological term
Association: gene-biological term associations from literature-supported statements describing functions of genes
Measurement: association by literature curation
transient receptor potential cation channel, subfamily C, member 4. This gene encodes a member of the canonical subfamily of transient receptor potential cation channels. The encoded protein forms a non-selective calcium-permeable cation channel that is activated by Gq-coupled receptors and tyrosine kinases, and plays a role in multiple processes including endothelial permeability, vasodilation, neurotransmitter release and cell proliferation. Single nucleotide polymorphisms in this gene may be associated with generalized epilepsy with photosensitivity. Alternatively spliced transcript variants encoding multiple isoforms have been observed for this gene. [provided by RefSeq, Aug 2011] (NCBI Entrez Gene Database, 7223)

Genes (25):
- GNAI2 (G protein subunit alpha i2)
- CDH5 (cadherin 5)
- TRPC3 (transient receptor potential cation channel subfamily C member 3)
- CTNNB1 (catenin beta 1)
- TARBP2 (TARBP2 subunit of RISC loading complex)
- TJP1 (tight junction protein 1)
- ORAI1 (ORAI calcium release-activated calcium modulator 1)
- THBS1 (thrombospondin 1)
- PRKCD (protein kinase C delta)
- EGF (epidermal growth factor)
- EGFR (epidermal growth factor receptor)
- EPB41 (erythrocyte membrane protein band 4.1)
- TRPC1 (transient receptor potential cation channel subfamily C member 1)
- SESTD1 (SEC14 and spectrin domain containing 1)
- ITCH (itchy E3 ubiquitin protein ligase)
- TNFRSF1A (TNF receptor superfamily member 1A)
- TRPC4 (transient receptor potential cation channel subfamily C member 4)
- STIM1 (stromal interaction molecule 1)
- TRPC5 (transient receptor potential cation channel subfamily C member 5)
- RELA (RELA proto-oncogene, NF-kB subunit)
- ORAI3 (ORAI calcium release-activated calcium modulator 3)
- TRPC4AP (transient receptor potential cation channel subfamily C member 4 associated protein)
- STIM2 (stromal interaction molecule 2)
- ORAI2 (ORAI calcium release-activated calcium modulator 2)
- F2 (coagulation factor II, thrombin)
